Organism: Mus musculus
Source: Mouse Genome Informatics, Mammalian Phenotype annotations of single-gene genotypes

Genes whose perturbation gives this phenotype (7):
- Chd7 (chromodomain helicase DNA binding protein 7): Chd7<Gt(S20-7E1)Sor>/Chd7<+> PMID:17701983
- Efnb2 (ephrin B2): Efnb2<tm1Henk>/Efnb2<tm1Henk> PMID:17158005
- Eya1 (EYA transcriptional coactivator and phosphatase 1): Eya1<bor>/Eya1<bor> PMID:10072433
- Foxi1 (forkhead box I1): Foxi1<tm1Sven>/Foxi1<tm1Sven> PMID:12642503
- Pax2 (paired box 2): Pax2<tm1Pgr>/Pax2<tm1Pgr> PMID:15242798
- Six1 (sine oculis-related homeobox 1): Six1<Cwe>/Six1<Cwe> PMID:19389353
- Tbx1 (T-box 1): Tbx1<nmf219>/Tbx1<nmf219> PMID:31550482

Further genes annotated to more specific terms (4):
- Gbx2 (gastrulation brain homeobox 2)
- Gata3 (GATA binding protein 3)
- Fgf3 (fibroblast growth factor 3)
- Hoxa1 (homeobox A1)

Phenotype: abnormal common crus morphology
any structural anomaly in the united, nonampullary ends of the superior and posterior semicircular ducts of the inner ear
Identifier: MP:0004922
Synonyms: abnormal common crus of semicircular ducts; abnormal common membranous limb of membranous semicircular ducts; abnormal crus membranaceum commune ductuum semicircularium
Parent terms: is a abnormal semicircular canal morphology
Child terms with annotated genes: absent common crus (4)
